BUB1B
Homo sapiens, Harmonizome dataset Pathway Commons Protein-Protein Interactions

BUB1 mitotic checkpoint serine/threonine kinase B. This gene encodes a kinase involved in spindle checkpoint function. The protein has been localized to the kinetochore and plays a role in the inhibition of the anaphase-promoting complex/cyclosome (APC/C), delaying the onset of anaphase and ensuring proper chromosome segregation. Impaired spindle checkpoint function has been found in many forms of cancer. [provided by RefSeq, Jul 2008] (NCBI Entrez Gene Database, 701)

Link: http://www.ncbi.nlm.nih.gov/gene/701
Set type: interacting protein
Association: protein-protein associations from low-throughput or high-throughput protein-protein interaction data
Measurement: association by data aggregation

Genes (829):
BZW2, SIN3A, PSMD14, GCN1, RALY, AHSG, WIZ, TPR, CTNND1, ERCC6L, ANAPC2, OXSR1, MAGEE2, RCN1, ASAH1, MED16, ARF5, EIF3E, UBL4A, PSMD8, SUMO1, CALCOCO1, CDKN2AIP, PUM2, TTK,
NUDT21, TRIM29, DDX42, AHNAK, NR2C2, SRSF4, SERPINA1, OLA1, PSMA6, RBM10, COPA, BRCA2, RBM4, UBN1, SFPQ, RNF130, SPC25, FERMT1, EIF4A3, C1orf52, TUBA3E, TNFAIP2, KPNA2, MDM2, PPP2R1A,
RING1, TRMT1L, ARAP1, HNF4A, IQGAP3, SCYL2, NFKB2, DIAPH3, GTF2I, EIF3L, RRBP1, AFG2A, PRPF6, VPS33B, SMCHD1, LIMS1, HDAC1, MXI1, TMOD3, MLH1, TRUB1, GNAS, ODF2L, NPM1, RPS14,
TRIM33, NUDT5, ATRX, HIRA, POLR3E, EIF2D, SRSF7, SF3A1, PPM1D, TAF12, TUBGCP4, PHGDH, CHD8, PRPF3, BRIX1, SNUPN, APC, COPS3, NBN, CTNNA1, CDC20, NUP37, PDCD6IP, LUC7L2, GOLGB1,
BCAS2, RPS18, FAF1, RPL24, ITPK1, TUBB, ANAPC1, KIFC1, PTTG1, NCAPD2, SQSTM1, CHEK1, PTBP1, PRKDC, MELK, HSPA6, RPS19, COPB1, PSMB3, ARCN1, DDX19A, PRPF19, UBE2N, EHD1, HNRNPA0,
PRPF40A, ACTL6A, HMMR, CDC26, CDK3, SNCG, SMARCA2, PSMA7, EXOSC6, ATR, RBBP4, RFC2, KNSTRN, PIBF1, SMC2, SPEN, KTI12, PSMB5, APOA1, RBBP5, CBX3, GTF3C1, PURA, DCTN1, PHKA2,
FHOD1, SMARCE1, MED4, MYPN, GANAB, RFX1, U2AF2, SFI1, CNOT3, KANSL1, USP24, HNRNPA2B1, IQGAP1, PRKCSH, EXOC7, PSME2, EHD4, COMMD4, PAK4, EFTUD2, USP48, MTREX, PNMA2, DEPDC7, AQR,
FGA, MDN1, HDAC2, KMT2D, EXOC4, HSP90B1, DHX15, PSMB6, HDAC5, EIF3I, HNRNPU, DNMBP, DHX8, BRD4, RPLP0, STAT3, YBX3, RUVBL1, GULP1, RAVER1, SNAP29, EIF2S1, HDLBP, DDX6, TAOK1,
DOCK5, NSL1, NCOR2, TUBB4B, NUF2, DPF2, AURKB, G3BP2, HTATSF1, SCAF8, NACC1, KNL1, SEC24C, COPG1, THOC2, CUL1, THOC1, RPL12, UPF2, ERCC1, CSE1L, SNAPIN, CCT2, MATR3, CCT4,
MYBBP1A, BTAF1, RPL23A, KIF20A, CENPE, SRSF1, METTL13, AFG2B, PTBP2, SF3A3, TRIM5, PRCC, PPFIA1, IPO9, NIBAN2, PSMD12, KIF11, CNOT12, HIC2, SRP68, MSH2, EIF2S3, LMO7, SEPTIN7, NAT10,
INSR, BICD2, PSMB10, RBM39, SGF29, EPPK1, EIF3G, CCT8, TRAP1, RPS3, NONO, ANAPC7, SART1, DDX41, PSMD11, GNA14, VASP, GNB3, DOCK8, TNPO1, RBM17, HBS1L, U2SURP, ANAPC10, NEK2,
DYNC1LI2, HNRNPA1, HSP90AA1, TRIM21, ARF4, DHX9, API5, DCTN2, RBMX, SPTBN1, HSPB1, BABAM1, PARP1, BRD2, LRRC1, RBM45, PSMC2, SMARCAD1, SMARCA5, NELFB, HSP90AB1, SMC1A, PSMD2, POLR1C, GTF3C3,
CNOT10, SHROOM3, RPL36, CCNB1, CAPZA1, COPB2, EPS15L1, DOCK2, ILF3, STAG2, PSMD10, MED12, WDR18, VRK1, LDLRAP1, GTF3C4, SNRNP40, CSK, SNAPC4, BRD8, RFX5, PSMA1, DDX46, MAD1L1, PSMD7,
GPS2, NOLC1, YEATS4, EXOC3, CARD10, PSMB7, NELFCD, SKP1, SRSF5, PTBP3, TUBG1, SRP54, SNRPD1, EXOC2, THRAP3, DNM1L, TSG101, PPP1CA, NFIC, RPL3, RBM7, HNRNPD, ELAVL1, SMARCC2, DIDO1,
UBC, SMN2, FUBP1, PWP1, LRWD1, HP, RFC4, SF3B1, INTS12, MSH6, DNAJA1, RAD21, CPSF7, DDX39B, FUS, CLP1, DRG1, UBE2M, UPF1, MPP2, LMNA, WDR33, PSMD13, DAXX, TCP1,
AP4B1, MAP7, PSMB4, VPS36, POLR2E, DDX21, NR2F2, APBB1IP, LRRC47, DMAP1, SSUH2, RPS25, TRIM28, KIF4A, EWSR1, RAD50, PUF60, PFKP, PSMD3, MTA2, RNF32-DT, SMC3, HELLS, ARHGEF1, PCNT,
INTS8, KHDRBS1, GTPBP4, BAZ1A, EHMT1, RPL7A, RPS6KB2, TUBGCP3, COPG2, PSMA4, UBR5, GEMIN6, SNX2, ARFIP1, SEPTIN9, SMC4, PAXIP1, SF3A2, EEFSEC, EIF2B4, CPSF4, ANAPC5, SND1, CDK1, UGP2,
MLKL, DSP, NPR1, GATAD2A, MAD2L1BP, INTS6, NUP93, PLEC, PSMB8, EXOSC10, HOMER3, RFC5, CDC73, SUGT1, SEC23A, DNM2, EIF2S2, RXRB, SEC23B, RIF1, RCOR1, ACIN1, ZNF638, ARID1A, NIPBL,
RPL4, CCT5, ARFGEF2, GTPBP1, KPNB1, TUBA4A, PSMD1, CTTN, NRG1, THAP1, DDX47, MBD3, IPO7, POLR3D, ORC3, MAP2K3, CHD3, PSMA8, NUP153, RACGAP1, FZR1, RANGAP1, PABPN1, SNRPD3, BCLAF1,
USP39, CDC5L, DDX17, HNRNPR, PSMA3, MORF4L1, RPL31, EIF4A1, CHD7, DSN1, RPL13, SUPV3L1, BEGAIN, EXOC1, AJUBA, HSPD1, LAS1L, SPTAN1, NUCLEOLIN, CSTF3, HDAC4, YY1, SEC31B, RAD18, INTS1,
EPS8L2, HSPA8, TPX2, PELO, PFKM, KIF27, DYNC1H1, XPNPEP3, TUBB1, NR2F6, PICALM, PARVA, NCAPH, PSMD9, ILK, ETV6, LRRC40, PSMD6, TBL1XR1, BID, KIF2C, ILF2, CCNB2, RFC3, MAP2K7,
ZBTB7C, KAT2B, POLR2A, GAPDH, STK24, PSME3, CHD1L, SHOC2, SF3B3, SNX12, PLRG1, PKP3, SENP3, CLINT1, SNRPA1, FBXO5, DDX23, GMPS, SRRM1, WRNIP1, EEF1A1, BUB1, MED12L, UBA52, RUVBL2,
CAPG, AP2B1, HAUS7, NUP155, ELF2, FANCD2, MIS12, VPS51, CWC15, UBE2S, FIP1L1, YLPM1, ANXA7, PSMB2, GTF3C5, PSMC3, SRP19, PRP4K, HNRNPH1, PPP2R1B, NCOR1, SYNCRIP, PSMC1, DNAJC13, PARVB,
DDX5, HNRNPAB, MAD2L1, HNRNPF, ARHGEF2, EDC4, PCM1, LMNB1, ABCF1, LENG9, ROCK2, SNRPB2, RBBP7, HNRNPM, POGZ, SMARCD1, TTBK2, TUBA1C, HOMER1, IK, ZWINT, TLN1, RANBP2, CAND1, TAF15,
DDX19B, HIP1R, TLN2, SRSF3, MACF1, MYH9, PSME4, ZC3HC1, GSPT1, ENAH, PAK1, SRSF2, PCBP2, CCT3, DDB1, ACTR1A, SNRNP200, SGO1, RBM15, ATM, SRP72, RPL22, EXOC5, ANXA11, SPC24,
KPNA1, MRE11, ABCF3, PKN2, NSUN5, ANLN, XRN2, TMPO, PSMB1, FGB, ETF1, PELP1, CCNT1, INTS13, SNRPA, SRSF11, FANCI, TAF9, CDC16, GATAD2B, AURKA, PSMC5, PARP4, ESPL1, BLM,
HNRNPA3, TUBB3, TIAL1, YWHAE, PSMA2, CPSF1, CPNE3, CDK9, PSTPIP2, DDX39A, CNOT1, TANC2, HSPA12A, CDK12, PNN, CNBP, SNRPE, RPL8, KIF21A, ECT2, UCHL5, PRKAG1, BCL7C, AP3B1, ANAPC11,
ORC2, DDX3X, KDM1A, RTCB, TRIP12, RPS13, PSMC4, BUB3, SMARCC1, PCBP1, RPS6KA4, SNW1, MORF4L2, EPB41L3, PIK3R4, XRCC6, WDR5, GEMIN4, TAF5L, TARDBP, PSMF1, SF3B4, PDLIM7, PABPC1, EBNA1BP2,
PSMC6, POLE, TRRAP, CPSF3, XPO6, RIOK1, DTYMK, CCT6A, ZW10, KIFBP, SETX, EIF4A2, TF, SRRM2, DDX1, ANAPC16, MAP2K4, CCN1, INTS3, ACTR2, CHERP, PSME1, SF3B2, PRPF8, TP73,
EIF3H, CLASP1, SNRNP70, RNF2, SEH1L, NDC80, AP1B1, HUWE1, FYTTD1, U2AF1, BZW1, ERAL1, EIF3B, ADNP, DOCK1, AKAP8L, FASN, PIGR, USP10, PCF11, ARGLU1, CCT7, DYNC1LI1, PLK1, EIF4G2,
NUDC, SREK1, YTHDC2, PSMD4, RNF17, BRD7, GTF3C2, FEN1, SLC25A24, AKAP8, UBE2C, CDC23, ANAPC13, GSDME, MYO15B, TUBGCP2, UBE2Q1, ELP1, SMARCB1, TOR1AIP1, PSMD5, RAE1, CDC27, MAP2K2, CKAP5,
HDAC3, HNRNPC, HNRNPK, STAB1, TWF1, PSMB9, CALU, PDE4D, MTA3, SYMPK, UBA5, COPS6, HLTF, TUFM, MAGED2, VPS33A, SHC1, TOX4, UMPS, CPSF2, NSF, PMF1, EIF5B, PUM1, RBM14,
IPO5, NF1, ZNF326, ACTB, SUPT16H, WAPL, VIM, PLK3, USO1, UNC45A, RPL19, HSPA5, ANAPC4, PSMA5, SCRIB, MAP3K4, DIAPH1, CHD4, TRIP13, SRSF6, POLD1, MVP, MARK2, NUP107, COPS5,
XPO5, NCAPG, PBRM1, STAG1
